Set: Panic Disorder
Species: Homo sapiens
Database: Harmonizome dataset CTD Gene-Disease Associations
Description: An anxiety disorder that is characterized by unexpected and repeated episodes of intense fear accompanied by physical symptoms that may include chest pain, heart palpitations, shortness of breath, dizziness, or abdominal distress. (Human Disease Ontology, DOID_594)
Link: http://ctdbase.org/detail.go?type=disease&acc=MESH:D016584
Set type: disease
Association: gene-disease associations by manual literature curation
Measurement: association by literature curation

Genes (281):
PAND2, CCKBR, INS, PAND3, COMT, ADORA2A, PAND1, ADRA2A, PRL, CYP3A4, SLC6A4, CYP2D6, KCNH2, SLC22A2, HTR2A, FOS, ABCB1, CRH, CASP3, BDNF, HTR2C, TH, HMGCS1, CAT, CYP2C19,
EGR1, MAPK1, CYP1A2, TNF, PENK, HTR1A, POMC, MAPK3, ARC, CREB1, BCL2, NPY, GAL, DRD2, NR3C1, BAX, DBH, GABRG2, MAOA, IL6, NUPR1, IL10, SREBF1, FAS, GABRA1,
CTNNB1, SLC6A3, GAD1, VEGFA, SLC2A3, CYP2C9, TAGLN, IL1A, NOS2, LEP, CASP7, LHB, SOD1, ADRB1, GNAI2, KCNJ3, ASNS, CYP3A5, EGFR, FSHB, NTRK2, HOMER1, SERPINI1, NFKB1, GSK3B,
IL1B, TAC1, INHA, GFAP, AGT, SLC18A2, MAOB, GOT2, JUN, COL1A1, VCAM1, SCD, GAD2, FABP1, NR3C2, CYCS, SERPINA3, OPRM1, DRD1, CNR1, GDPD3, LSS, AKT1, MSMO1, ALDH1A1,
AP1S1, DUSP1, EGR3, GNAS, EGR2, LOX, NR0B2, HTR1B, HDC, CST3, REN, MAP2, HMGCR, ADRB2, RGS2, PLCB1, MAPK8, PRKCE, RELA, PKM, PRKCB, LDLR, MAPK14, CALCA, HPCA,
NPPB, PLCD4, EFNB3, INHBE, PHGDH, DCAF8, MAP1A, JUNB, CAMK4, GAP43, BCL2L1, DRD4, XDH, NPPA, FGF2, GSTP1, TFRC, OPRK1, DEPP1, IGF1, FNDC4, GRIA2, NR1I2, SPP1, ASAH1,
GRIK2, CCND1, ABCG2, WFS1, SOD2, IGF1R, GRK2, GABRB3, CTSD, FOSB, CTSL, TRH, KCNJ6, CCL3, CYP2C8, CYP2B6, AVP, GNAO1, SLC6A2, OPRD1, TPH2, S100A9, NOS1, CHGA, PLXND1,
TGFBR2, RGS4, ATP2A2, SERPINE1, UGT1A1, PTGDS, GFRA2, STAT3, NFE2L1, MYC, NGF, ST13, ADRB3, EIF4E, DUSP8, CCL2, PLAT, BAD, CACNA2D1, TEX261, HPN, NPY1R, SIGMAR1, GJA1, DLAT,
CXCL2, CAMK2A, COL3A1, TP53, GPX3, UCHL1, PDYN, TIMP1, FABP3, MYH7, SYT4, ADIPOQ, SGK1, ODC1, NOS3, HTR2B, TTR, OXTR, ENO1, RYR2, ENC1, MMP9, LPL, CKB, NEFH,
CREM, ARRB2, CXCL10, EPHA7, DRD3, IFNG, HRH1, WIPI1, CYP17A1, PTGS1, HTR3A, GRIN2A, HPCAL4, SIVA1, TUBB2A, CASP9, KCNJ4, KCND3, TSC22D1, MBP, OXT, SLC16A1, PPP2CA, HCRT, MACROH2A1,
GRIA3, PTGS2, THY1, FN1, NR4A1, SREBF2, RASD1, SOCS1, SQLE, ADORA1, PF4, IGFBP3, PIM3, IL2, KCNJ5, PRKCA, EDN1, ABCC1, SYP, BNIP3, MPO, MAP2K7, MAP2K1, PER1, CYP1A1,
STMN1, TIMP3, S100A8, DHRS3, HSPA8, SERPINB1
